GO term: transposable element silencing by piRNA-mediated heterochromatin formation
Species: Gallus gallus
Database: Gene Ontology annotations
Description: A transposable element silencing mechanism in which a Piwi-associated RNA (piRNA) triggers heterochromatin assembly. Heterochromatin is a chromatin conformation that is refractory to transcription.
Identifier: GO:0141006
Parent terms: is a piRNA-mediated heterochromatin formation; is a transposable element silencing by heterochromatin formation
Aspect: biological process
Evidence codes: IEA electronic annotation; ISS sequence or structural similarity

Genes annotated directly (2):
- TDRD9 (tudor domain containing 9): involved in, IEA
- PIWIL1 (piwi like RNA-mediated gene silencing 1): involved in, ISS; IEA
